GO term: positive regulation of signaling
Species: Gallus gallus
Database: Gene Ontology annotations
Description: Any process that activates, maintains or increases the frequency, rate or extent of a signaling process.
Identifier: GO:0023056
Synonyms: positive regulation of signalling process
Parent terms: is a regulation of signaling; is a positive regulation of biological process
Regulates: positively regulates signaling
Child terms with annotated genes: positive regulation of receptor recycling (8); positive regulation of signal transduction (788); positive regulation of hormone secretion (56); positive regulation of synaptic transmission (32); positive regulation of Wnt protein secretion (4)
Aspect: biological process
Further genes annotated only to more specific terms: 854
Evidence codes: IEA electronic annotation

Genes annotated directly (3):
- HTR6 (5-hydroxytryptamine receptor 6): involved in, IEA
- ERBB4 (erb-b2 receptor tyrosine kinase 4): involved in, IEA
- ERBB2 (erb-b2 receptor tyrosine kinase 2): involved in, IEA
